GO term: T follicular helper cell differentiation
Species: Rattus norvegicus
Database: Gene Ontology annotations
Description: The process in which a relatively unspecialized T cell acquires specialized features of a mature T follicular helper cell.
Identifier: GO:0061470
Synonyms: T-helper follicular cell differentiation
Parent terms: is a T-helper cell differentiation; is a exhausted T cell differentiation
Aspect: biological process
Evidence codes: IEA electronic annotation; ISO sequence orthology; ISS sequence or structural similarity

Genes annotated directly (11):
- Ascl2 (achaete-scute family bHLH transcription factor 2): involved in, IEA; ISO
- Foxp1 (forkhead box P1): involved in, ISO
- Gpr183 (G protein-coupled receptor 183): involved in, ISS; ISO
- Icos (inducible T-cell co-stimulator): involved in, ISO
- Icoslg (inducible T-cell co-stimulator ligand): involved in, IEA; ISO
- Il21 (interleukin 21): involved in, ISS; ISO
- Il6 (interleukin 6): involved in, ISS; ISO
- Pik3r1 (phosphoinositide-3-kinase regulatory subunit 1): involved in, ISO
- Rc3h1 (ring finger and CCCH-type domains 1): acts upstream of or within, ISO | involved in, IEA
- Rc3h2 (ring finger and CCCH-type domains 2): acts upstream of or within, ISO | involved in, IEA
- Tbk1 (TANK-binding kinase 1): involved in, IEA; ISO
